# allopregnanolone biosynthesis

Organism: Homo sapiens
Source: Biocyc, Enrichment Map gene sets

Genes (6):
- SRD5A2 (steroid 5 alpha-reductase 2)
- AKR1C2 (aldo-keto reductase family 1 member C2)
- AKR1C4 (aldo-keto reductase family 1 member C4)
- AKR1C3 (aldo-keto reductase family 1 member C3)
- SRD5A1 (steroid 5 alpha-reductase 1)
- AKR1C1 (aldo-keto reductase family 1 member C1)

Identifier: PWY-7455
